GO term: mannose-1-phosphate guanylyltransferase (GTP) activity
Species: Gallus gallus
Database: Gene Ontology annotations
Description: Catalysis of the reaction: alpha-D-mannose 1-phosphate + GTP = diphosphate + GDP-alpha-D-mannose.
Identifier: GO:0004475
Synonyms: GTP:mannose-1-phosphate guanylyltransferase activity
Parent terms: is a guanylyltransferase activity
Aspect: molecular function
Evidence codes: IBA biological aspect of ancestor; IEA electronic annotation

Genes annotated directly (1):
- GMPPB (GDP-mannose pyrophosphorylase B): enables, IEA; IBA
